PPARD-23208498-MDA-MB-231-HUMAN
Homo sapiens, Harmonizome dataset ChEA Transcription Factor Binding Site Profiles

Study: PMID:23208498
Set type: transcription factor binding site profile
Association: gene-transcription factor binding site profile associations from low-throughput or high-throughput transcription factor functional studies
Measurement: association by data aggregation

Genes (501):
RNU7-80P, KRT7, INF2, SNORD112, RCOR1, H4C8, MYO18A, SLCO3A1, MRPL34, CASP6, CDH2, RNF149, CYP26B1, HS6ST1, RFX4, MTCO1P3, TMEM230, LPCAT3, TNPO3, ERN1, NADK2, SLC35F6, LAMB4, FAM227B, NRDE2,
H2AZP1, MYBL2, KLHL38, PPP1R8, CLCN3, PTTG1P1, LIMCH1, TMEM70, CIAO3, CRYGN, MDFI, SNRPBP1, ASAP1, MID1, IMMT, H4C16, CAPZA2, FMN1, NACA2, GAL3ST1, RPH3AL, STT3B, H4C3, PGLYRP4, FOXL1,
SMURF1, MAML2, TMBIM1, AFDN, KCNE1, POLR2M, MGARP, DDB2, ANXA1, CTNNBL1, TNS3, KLHL25, CAPZA3, CCL22, SLC25A33, TCHP, KRT8P14, SLC25A20, VCAM1, HADHA, RN7SK, HAUS6, MIR3654, BRIP1, SERP2,
DRAM2, ZEB1, MEF2A, GRHL3, PRPF31, COG1, KCNAB1-AS1, NEXN, UTP25, GNAT3, SOX8, KAT6B, ZNHIT6, SLC26A8, MBP, DHCR7, TRIM8, MYO18B, ESRRA, TGFA, INPP4B, LINC00336, NUDT13, RBPJ, ISCA1,
TOMM7, CREB3L3, RN7SKP10, CDK11A, RNU1-1, COTL1, C1orf220, HDGF, SHKBP1, CARINH, VILL, OGFRL1, PI4KB, SLC19A4P, RETN, DIMT1, RNU4ATAC, HADHB, RPL34P21, ITGB3BP, SRP68, FPGT-TNNI3K, PPARD, AGPAT4, RPS16,
TPI1P2, DRC3, PLLP, NF1, ZNF331, H1-6, GPATCH11P1, ABCC3, CEPT1, PCDHGC5, OR13D1, NUDCD1, ZEB1-AS1, CHMP4B, RPS2P55, KCNK3, SEL1L, APOL1, BMP5, KRT18, LIG1, SCG2, ICAM2, CELF5, HS1BP3-IT1,
GRAMD2B, PLIN2, LEO1, NEDD9, CNOT11, SLC31A1, ELL, ADGRF1, ZMAT2, TMEM135, SCYL1, TRK-TTT17-1, ZNF367, RCAN1, EFR3A, BIRC5, MIR2278, ACSL5, C4orf46, TRL-AAG7-1, ACOXL, ERICH5, ABHD8, FLNB, CPA4,
RNU7-42P, EIF3D, ANXA13, PDE10A, SUMO1P1, RPS6KL1, AP2A1, KRT8P18, MYC, RPS5P7, ELOC, PSMA6P3, TRBV7-7, LHFPL7, H2AC6, CYB5D2, KLF10, DYNLL1P1, TRIM25, PIRAT1, SNORA29, SLC7A10, ZNF827, RBM22P4, REG4,
MRFAP1, AK9, SIAH1, ADSS2, C19orf53, LMTK3, MED12L, MIR129-2, SIK3, GNPDA1, RNF10, SNORA1, NFYA, ETFB, EZH2P1, KLHDC9, ACSL3, NCOA5, TBC1D8, DLG4, RNA5SP145, XTBD1, SH3RF1, NRCAM, STAU1,
KLC1, JPX, CCDC117, DCP1A, ZNF444, TOM1L2, BMP6, MRPL18, ST14, PIGCP1, TXNIP, DIO2, DUS4L, CATSPERE, GOLGA2, CHD9, DNAH17, ACSM6, INVS, SLC7A6OS, HMGCS2, BNIP5, MTNAP1, HPF1, AUH,
MAN1A1, SNORD13, PSMB6, PTDSS2, TESMIN, RALGPS2, FLNB-AS1, PWP2, CCKAR, MAGI2, PGAM1P5, FBXO47, EMC8, MRPS25, POU5F1P2, ITGB6, ABCB11, ETFDH, TUBD1, WSB2, EYS, FECHP1, ANP32CP, RPL31P2, CDK5R1,
MIR100, MET, ECH1, RIPK1, NFIC, LINC00316, TPST1, COX7C, SLC38A4, WDFY2, GNA13, ETFA, CYTH2, JCAD, TEX35, CAMK2D, SPEF1, ATP5F1CP1, CCDC83, BSN-DT, SPNS3, SNORA12, DAG1, IL1RAP, PRMT7,
H4C2, FXYD6P3, RPL34P3, CACUL1, ERP44, RGS3, MRPL46, SCARNA1, KCNJ11, CDC42BPA, KIAA1671, RBM47, SPIDR, IFFO2, AP2S1, FKTN, ELP3, FHOD3, RRN3, PREX1, POLR3GL, RIDA, TGFA-IT1, CAT, PDE4B,
TRMT11, IFT43, INSC, IPO11, CDC16, SH2B3, TFPT, PGM1, MRFAP1L1, YBX1P5, RTL3, CLIP2, AP3S2, MKRN6P, SCARNA18, TMEM186, FSCN2, DOCK4, TTC19, PRCP, MFSD1, KCNE4, ATP5MC2P4, GCNT1P3, PLK4,
CXorf38, SCN7A, CRPPA, FBXO28, ARB2A, DDA1, LXN, IRS1, INSYN2B, PVT1, PMM2, PPRC1, ZMYND8, GTSF1L, ZSWIM9, SCARNA17, PDE1A, CHCHD6, MAP3K4, MTND4P7, ITPR3, DYNC1I1, RNASEH2C, CUL2, DNAJC19,
RGS19, CHKA, GADD45B, FAAP100, RFC5, MPPE1, ACAA2, SGO2, CPA2, RASA3, HSDL2, KMT5B, MGAT4B, CPA1, LIMD1, POU2F2, FTH1, LINC00470, TRBV7-8, PLA2G12A, COA8, PRELID3B, EXT1, TSKS, GIT2,
TTI2, DNAJC10, PSAP, IMPA2, MPP7, HPGD, HECTD1, DDX27, PPP1R12B, DTWD1, RAB11B, CWF19L2, H1-2, COQ4, MIR29B1, MYO9B, H2BC4, KLF11, GADD45A, CPT1A, TP53, PPIAP3, SELENOI, TCP1, PIP5K1P1,
PCARE, DYNLT1, ISM1, PGAM1P13, CBLB, NAV2-AS3, MTND5P12, RNA5SP69, RPL31P20, ANGPTL4, PGF, RPS5P2, LASP1, MELK, C9orf153, FKBP15, GLRXP1, KDM4B, ACER2, POLR3B, MALAT1, MLYCD, ATP9A, UBE2G1, ZNF366,
RBMS1, PLA2R1, MRPS11, FTL, CPA5, ATP6V1H, RNFT1, AGBL2, SRP9, H2AJ, EPRS1, BEST1, NADSYN1, SPTBN4, ALKBH8, SIRT5, GNAQ, SCN9A, OXSR1, STXBP2, MTCH2, SRPK1, GPR137, ENY2, MMD,
RPL7P41, TSPAN14, PLEKHG6, TNFRSF21, MRPL35, KRT18P3, RPL7P45, ZZEF1, ADORA2B, MYH9, ASS1P2, RPL23AP62, MARCHF1, SSR3, SPC25, KANK3, VLDLR, NSUN6, ELOB, COX4I1, PTPN1, RPS10P16, GALR2, CDKN3, H3C3,
UBR4
